GO term: mesenchymal to epithelial transition
Species: Gallus gallus
Database: Gene Ontology annotations
Description: A transition where a mesenchymal cell establishes apical/basolateral polarity, forms intercellular adhesive junctions, synthesizes basement membrane components and becomes an epithelial cell.
Identifier: GO:0060231
Synonyms: epithelial cell differentiation from mesenchymal cell; mesenchymal-epithelial transition
Parent terms: is a epithelial cell differentiation
Child terms with annotated genes: mesenchymal to epithelial transition involved in metanephros morphogenesis (4)
Aspect: biological process
Evidence codes: IEA electronic annotation; ISS sequence or structural similarity

Genes annotated directly (4):
- GATA3 (GATA binding protein 3): involved in, ISS; IEA
- DSG2 (desmoglein 2): involved in, IEA
- CTNNB1 (catenin beta 1): involved in, IEA
- FZD7 (frizzled class receptor 7): involved in, IEA

Further genes annotated to more specific terms (4):
- GDNF (glial cell derived neurotrophic factor)
- GREM1 (gremlin 1, DAN family BMP antagonist)
- SALL1 (spalt like transcription factor 1)
- SMO (smoothened, frizzled class receptor)
